# familial hypocalciuric hypercalcemia 1

Organism: Danio rerio
Source: Alliance of Genome Resources disease annotations
Evidence codes: IEA electronic annotation

A familial hypocalciuric hypercalcemia that has material basis in heterozygous loss-of-function mutations in the CASR gene on chromosome 3q21.

Associated genes (1):
- casr (calcium sensing receptor): implicated via orthology, IEA based on CASR (Hsa), Casr (Mmu); IEA based on CASR (Hsa)

Identifier: DOID:0060700
Synonyms: familial benign hypercalcemia 1; familial benign hypercalcemia type 1; familial hypocalciuric hypercalcemia, type 1; familial hypocalciuric hypercalcemia, type I; FBH1; FHH1
Parent terms: is a familial hypocalciuric hypercalcemia
